HSC-39
Homo sapiens, Harmonizome dataset Sanger Dependency Map Cancer Cell Line Proteomics

cell line derived from -666 (Catalogue of Somatic Mutations In Cancer)

Link: https://cellmodelpassports.sanger.ac.uk/passports/SIDM00045
Set type: cell line
Association: gene-cell line associations by differential expression of genes across cell lines
Measurement: protein expression by mass spectrometry

Higher abundance (100):
POLR2E, VCP, MGLL, SORL1, IDH2, RPL10A, NSUN2, NPR2, MRPS11, PDHX, GGA3, KLHL40, SUCLA2, FANCI, ANXA4, POF1B, RPS15A, RPS4X, POLG, MTHFD1, MYO1D, SLC39A6, CLDN3, DNPEP, CREBZF,
TRIM44, ENTPD8, RPL27A, EIF5, PPAN, G3BP2, GALK2, RPL19, AGR2, RPL36, NGRN, RPL23, GNPNAT1, VIL1, SLBP, RPS18, GALT, MRPL46, VILL, VRK1, GMDS, TST, HSPA2, SORD, HMGCS1,
TM9SF3, RPL31, LGALS3, CD44, TOMM6, RPL5, RPL35A, PMM2, NUDT2, RPL7A, RPL11, NKRF, KATNAL2, MBNL1, RPL28, RPS3, RPL9, RPLP0, EIF4G1, ARPIN, UBAP2, MPST, IQGAP1, SEMA4B, RPL27,
CYP51A1, PA2G4, HNRNPF, FGFR2, RPL10, IPO4, CIB1, FAM162A, RPL21, RPL35, GAK, YBX1, RPL32, USP10, PLS1, FDFT1, SIGMAR1, ALDH18A1, RPL23A, SERPINB1, XPNPEP1, APIP, RPL4, RPL14, EIF2S1

Lower abundance (99):
NCSTN KIF20A ELOA FAM120B HELZ2 NAGA SCEL ZNF768 MED10 RRAGC NRBF2 NCS1 GBA1 JMJD7 IGF1R PRSS8 TNIK PPP1R2 MAP7D1 CAMLG MSRA BLTP2 ENGASE PPP1R18 PRAF2
LINC00428 PRDX5 ME3 BAD SNRPB2 PPP1R16A SLC30A7 CACUL1 MED23 DYNC2H1 IFT122 RBM45 RAB24 RMND5A ZNF644 LOC105369341 TAB2 CUL5 MPI ACP2 KIAA0040 TRAM1 TSSC4 TIPIN SPIN1
GSDMD OAS1 TMEM179B GPATCH3 P3H2 IRS1 ENAH KMT2A AKAP13 B4GAT1 FECH TBC1D13 FKBP9 YTHDF1 EPN2 BCKDHB ELF2 TMEM160 NAGK COG7 FSCN1 DERA PRKACA DECR1 MIB1
CYB5R1 SIN3A DEF6 WDR48 GNS WDR4 CDC45 SCAMP3 SFT2D3 ISYNA1 ZNF671 THUMPD3 DPP10 DNAJB14 GRIPAP1 SHC1 ARHGAP17 HESX1 ECH1 ZNF787 HDIP1 RPRD2 NEDD1 SLC17A5
